Organism: Xenopus tropicalis
Source: Gene Ontology annotations
Aspect: biological process
Evidence codes: IBA biological aspect of ancestor

Genes annotated directly: involved in, IBA (6):
- srl (sarcalumenin)
- stim2 (stromal interaction molecule 2)
- orai1 (ORAI calcium release-activated calcium modulator 1)
- orai2 (ORAI calcium release-activated calcium modulator 2)
- LOC101730384 (stromal interaction molecule 2)
- stim1 (stromal interaction molecule 1)

GO term: store-operated calcium entry
A calcium ion entry mechanism in the plasma membrane activated by the depletion of calcium ion from the internal calcium ion store in the endoplasmic reticulum.
Identifier: GO:0002115
Synonyms: capacitative calcium entry; SOCE; store-operated calcium import
Parent terms: is a calcium ion transport
